Gene list: etoposide TTD 00007950
Species: Homo sapiens
Database: Enrichr library DSigDB
Set type: genes related to a drug: targets, kinase assay hits, perturbation signatures and literature links
Resource: http://tanlab.ucdenver.edu/DSigDB/DSigDBv1.0/

Genes (26):
- NR5A2 (nuclear receptor subfamily 5 group A member 2)
- CYP2C19 (cytochrome P450 family 2 subfamily C member 19)
- MDM2 (MDM2 proto-oncogene)
- ESR1 (estrogen receptor 1)
- MAPK1 (mitogen-activated protein kinase 1)
- CYP2D6 (cytochrome P450 family 2 subfamily D member 6 (gene/pseudogene))
- NCOA3 (nuclear receptor coactivator 3)
- TOP2B (DNA topoisomerase II beta)
- CYP1A2 (cytochrome P450 family 1 subfamily A member 2)
- ATM (ATM serine/threonine kinase)
- GMNN (geminin DNA replication inhibitor)
- NCOA1 (nuclear receptor coactivator 1)
- NCOA2 (nuclear receptor coactivator 2)
- MAPK3 (mitogen-activated protein kinase 3)
- CHEK1 (checkpoint kinase 1)
- HSPB1 (heat shock protein family B (small) member 1)
- TDP1 (tyrosyl-DNA phosphodiesterase 1)
- MDM4 (MDM4 regulator of p53)
- TOP2A (DNA topoisomerase II alpha)
- AR (androgen receptor)
- STK33 (serine/threonine kinase 33)
- CYP2C9 (cytochrome P450 family 2 subfamily C member 9)
- NR3C1 (nuclear receptor subfamily 3 group C member 1)
- CYP3A4 (cytochrome P450 family 3 subfamily A member 4)
- GLP1R (glucagon like peptide 1 receptor)
- NR5A1 (nuclear receptor subfamily 5 group A member 1)
